Transcription factor: NFYC (nuclear transcription factor Y subunit gamma)
Species: Homo sapiens
Database: ChEA3 tissue library, breast
Content: genes co-expressed with the factor in samples of this tissue

Co-expressed genes (300):
CUL1P1, AP000654.5, FTLP5, OR5B19P, CNOT4P1, GSTM4, ST13P5, OR7E15P, AL022344.2, BSNDP4, HLA-DPA3, HMGB3P19, RP11-431K24.2, OR10A2, OR7E1P, YWHABP1, OR2L3, AC012362.3, RP11-471B18.1, RP11-350G8.4, RP11-467J12.2, MTCO3P41, ALG1L13P, AC009500.2, RP11-435I10.6,
RP11-2L13.1, RP11-335E14.1, FEN1P1, IFNNP, CSPG4P5, DNM1P49, CLK4, AC114755.4, SIGLEC18P, RADIL, RP11-260N14.1, RP11-451O13.1, OR4F1P, TRBV22-1, TUBB2B, RP13-34L8.7, AC138647.1, SUB1P2, CTD-2197M16.1, DDX18P6, RP11-241I20.1, RGP1, CTC-431G16.3, RP11-347C12.8, LMAN1L,
MTCO3P35, GFY, MARK2P13, RP11-645C24.4, SNRPGP3, OR52P2P, PCNAP1, OR9I2P, MTATP6P21, PPIAP19, RP11-57A19.4, RP11-810P12.1, LL22NC03-84E4.13, RP13-75G22.1, ZNF426, RP11-126F18.2, RPSAP17, OR52E6, OR5D16, PGA4, CYP4A26P, WFDC13, AP000436.4, CYP4F24P, MTATP6P22,
RP3-384D21.2, RPL26P34, NRBF2P4, RYR1, RP5-965K10.3, RPL22P19, RP11-146P2.1, AC013442.1, WBP1LP10, RP1-43O17.2, CHRND, RP11-19P22.6, CTD-2007F2.1, KLF17P2, RP11-121C6.4, CEACAMP11, HNRNPCL3, CHCHD4P3, ENPP7P13, ZNF256, IGLV3-26, GOLM2P1, DUSP5P2, IGLV3-13, TRIM50,
PANX3, NOS2P1, RPS6P23, KCNQ2, RPL21P112, DUX4L7, RP11-547L9.1, RP11-353J17.3, IGHVII-26-2, DEFB107A, TIMM21, SCP2D1, ARL2BPP3, KCNS2, RP11-72M10.8, RP11-560L11.1, FAM86B3P, USP17L27, USP17L28, USP17L29, USP17L30, RP11-277P12.6, RPL29P30, RP5-1053E7.3, RP11-666O2.1,
DSTNP2, RLBP1, RASSF5, NELFA, BIN1, CHCHD2P5, OTOL1, PDE6C, RP11-822E23.4, FBXO31, MIOXP1, ZNF454, RP11-325P15.1, RP11-643N23.1, KRT8P13, OR10AC1, FSCB, BANF2, RPL31P47, PIGZ, RP11-407N8.4, MTND6P6, RP11-378I6.2, KIAA1755, RP11-347J14.4,
ADAM6, NUBP1, ISCU, CST11, RP11-736K12.1, FOXN3P1, DEFB107B, RP11-697E2.12, ZNF343, RP11-822E23.5, OR2N1P, TLX1, RP11-1114A5.6, TMEM114, MTND4LP3, MTND5P25, PGA3, RPS2P2, CH17-333M13.1, RP11-885B4.2, OR11H6, DUX4L20, DUX4L22, DUX4L23, DUX4L24,
HIPK4, TPTE2P3, KRT18P2, USP17L24, USP17L25, USP17L26, RP11-274J7.3, RP11-395M19.1, OR7E105P, CH17-8C20.4, RP11-174F8.1, HNRNPA1P17, GFRA4, MLIP, MAP2K1P1, RP11-153M7.1, LHX3, MTND4P16, ZPR1P1, COQ8A, AC026369.1, CTD-2206N4.4, TTLL2, CYP3A51P, RPSAP62,
GS1-111G14.1, ZNF557, TATDN3, ZNF707, RP11-420A21.1, SLC16A1P1, IFNL4P1, NAALADL1, RP11-443I9.1, RP11-19P22.2, UBTFL1, HTR1D, SPNS2, TAS2R42, PGLYRP4, KIF2B, RPSAP63, GDF3, LEUTX, PLXDC1, WFDC10A, FAM90A17, RP11-1109M24.15, OR4K14, IGHVIII-26-1,
NPAP1P2, RP11-810K23.6, RPL4P1, OR4N1P, SULT4A1, RP11-51L5.4, OR51H1, CH17-164J11.1, TACR3, STK11IP, RP11-462H3.2, NPAS1, AC079776.4, GIMAP4, HSD11B2, RFPL4AP1, OR4A16, AC005351.1, C1QL2, CYP3A7-CYP3A51P, OR4X2, OR4C12, POMGNT2, TAS2R5, HHIPL1,
KCNJ9, RP11-16O13.1, SLC2A7, CHIC2, MTND1P16, CEACAMP10, CNP, GTF2IP20, AC012454.4, FOXN4, AC005682.6, VRTN, TPK1, AC006466.5, CD5, RP5-828K20.1, RP11-267N12.2, RNF112, TRIM34, KIRREL3, HS3ST6, RABEPKP1, UNCX, SPN, RP11-15B24.3,
GOLGA8R, AC092642.1, CSPG4P4Y, CSPG4P3Y, HAUS4P1, FKBP6, CD180, RPS4XP10, SPECC1L-ADORA2A, IL22, RPL12P5, MCIDAS, LRTM2, MTCO3P45, RP11-257I8.1, LRRC37A7P, MRPS18AP1, RPL35P5, ZNF230, PPATP1, RPS6P7, SEPTIN6, RP13-580B18.1, DNM1P34, SLC12A6
